# formin-nucleated actin cable assembly

Organism: Bos taurus
Source: Gene Ontology annotations
Aspect: biological process
Evidence codes: IBA biological aspect of ancestor; IEA electronic annotation

The aggregation, arrangement and bonding together of a set of components to form a formin-nucleated actin cable. A formin-nucleated actin cable is an actin filament bundle that consists of short filaments organized into bundles of uniform polarity, and is nucleated by formins.

Genes annotated directly (5):
- FMN1 (formin 1): involved in, IBA
- LOC614741 (formin-2): involved in, IBA
- SPIRE1 (spire type actin nucleation factor 1): involved in, IEA
- SPIRE2 (spire type actin nucleation factor 2): involved in, IEA
- WASL (WASP like actin nucleation promoting factor): involved in, IBA

Identifier: GO:0070649
Synonyms: formin-nucleated actin cable formation
Parent terms: is a parallel actin filament bundle assembly; is a formin-nucleated actin cable organization
